Abnormal neuron morphology
Homo sapiens, Human Phenotype Ontology gene annotations

A structural anomaly of a neuron. Neurons are electrically excitable cells that transmit signals throughout the body. Neurons employ both electrical and chemical components in the transmission of information. Neurons are connected to other neurons at synapses and connected to effector organs or cells at neuroeffector junctions.

Identifier: HP:0012757
Synonyms: Abnormal neuron shape; Abnormal neuronal morphology
Parent terms: is a Abnormal nervous system morphology
Child terms with annotated genes: Abnormal motor neuron morphology (83); Multinucleated neuron (1); Axonal spheroids (1); Eosinophilic neuronal inclusion bodies (1)

Genes with this phenotype in their diseases (6):
- AKT3 (AKT serine/threonine kinase 3): Hemimegalencephaly (ORPHA:99802, occasional)
- CNTNAP2 (contactin associated protein 2): CNTNAP2-related developmental and epileptic encephalopathy (ORPHA:163681, very frequent)
- MTOR (mechanistic target of rapamycin kinase): Hemimegalencephaly (ORPHA:99802, occasional)
- PIK3CA (phosphatidylinositol-4,5-bisphosphate 3-kinase catalytic subunit alpha): Hemimegalencephaly (ORPHA:99802, occasional)
- PRKAR1B (protein kinase cAMP-dependent type I regulatory subunit beta): PRKAR1B-related neurodegenerative dementia with intermediate filaments (ORPHA:412066, very frequent)
- ZNF335 (zinc finger protein 335): Microcephalic primordial dwarfism due to ZNF335 deficiency (ORPHA:329228, very frequent)

Further genes annotated to more specific terms (84):
DAO, GNE, SMN1, GLT8D1, ERBB4, SETX, ANXA11, CEP55, ERLIN1, SPTLC2, AGTPBP1, GRN, SERPINI1, EXOSC8, C19orf12, ANG, SQSTM1, TREM2, NEK1, ASAH1, LRP12, TAF15, TBK1, CFAP410, SPTLC1,
FUS, CEP126, TYROBP, VCP, MAPT, TIA1, IGHMBP2, SORD, EXOSC3, CHCHD10, PFN1, VAPB, TRMT2B, CCNF, WSB2, MATR3, RBM28, NEFH, HNRNPA2B1, SIGMAR1, UBQLN2, HNRNPA1, VPS41, SOD1, TARDBP,
SPG11, C9orf72, ATXN2, OPTN, GLE1, SMN2, PNPLA6, ATXN3, UNC13A, TMEM106B, PRPH, GBE1, EXOSC9, ERLIN2, TFG, SPG7, KIF5A, SYNE1, ALDH18A1, SLC25A46, TUBA4A, CPLANE1, DCTN1, TRPM7, CHMP2B,
CYLD, PLEKHG5, VPS13D, PSEN1, UBA1, FIG4, ALS2, VRK1, ATP13A2
